Imc9 cancer cells, Retina
Mus musculus, singleCellBase

Papers: Convergent identification and interrogation of tumor-intrinsic factors that modulate cancer immunity
Tissue: Retina

Markers, PMID 30797773 (4):
- Cdkn2a (cyclin dependent kinase inhibitor 2A)
- Fkbp11 (FK506 binding protein 11)
- Mgp (matrix Gla protein)
- Mrpl33 (mitochondrial ribosomal protein L33)
